Set: erythema nodosum; sarcoidosis
Species: Homo sapiens
Database: Harmonizome dataset GAD Gene-Disease Associations
Description: disease cluster belonging to disease group immune (Genetic Association Database)
Set type: disease
Association: gene-disease associations curated from genetic association studies
Measurement: genetic association by data aggregation from genome-wide association and other genetic association studies

Genes (22):
- C3 (complement C3)
- C5 (complement C5)
- CCL5 (C-C motif chemokine ligand 5)
- CCR2 (C-C motif chemokine receptor 2)
- CCR5 (C-C motif chemokine receptor 5)
- CD14 (CD14 molecule)
- CSF2 (colony stimulating factor 2)
- CTLA4 (cytotoxic T-lymphocyte associated protein 4)
- CXCL5 (C-X-C motif chemokine ligand 5)
- ICAM1 (intercellular adhesion molecule 1)
- IL10 (interleukin 10)
- IL13 (interleukin 13)
- IL1A (interleukin 1 alpha)
- IL6 (interleukin 6)
- LTA (lymphotoxin alpha)
- NOS2 (nitric oxide synthase 2)
- NOS3 (nitric oxide synthase 3)
- SCGB1A1 (secretoglobin family 1A member 1)
- SELE (selectin E)
- TNF (tumor necrosis factor)
- VCAM1 (vascular cell adhesion molecule 1)
- VDR (vitamin D receptor)
